Organism: Homo sapiens
Source: Probes & Drugs

Targets (4):
- FTL (ferritin light chain): biochemical pActivity 4.95
- TP53 (tumor protein p53): biochemical pActivity 4.75
- MAPT (microtubule associated protein tau): biochemical pActivity 5.05
- TGR: biochemical pActivity 4.9

Compound: PD227786
